GO term: L-amino-acid oxidase activity
Species: Homo sapiens
Database: Gene Ontology annotations
Description: Catalysis of the reaction: an L-alpha-amino acid + H2O + O2 = a 2-oxocarboxylate + H2O2 + NH4+.
Identifier: GO:0001716
Parent terms: is a primary methylamine oxidase activity
Child terms with annotated genes: L-phenylalaine oxidase activity (1)
Aspect: molecular function
Evidence codes: IBA biological aspect of ancestor; IDA direct assay; IEA electronic annotation

Genes annotated directly (1):
- IL4I1 (interleukin 4 induced 1): enables, IDA PMID:17356132; IDA PMID:25767141; IDA PMID:26673964; IDA PMID:32818467; 3 more
